CDC42 (Saccharomyces cerevisiae): relations recorded in curated interaction databases

CDC42 interacts with ADH2 (IntAct/BioGRID) [PMID 11805837]; CDC10 (BioGRID) [PMID 11390675]; COX20 (BioGRID) [PMID 27550809]; FAR1 (IntAct/BioGRID) [PMID 9822386, 15020407]; LRG1 (BioGRID) [PMID 11591390]; SSA1 (IntAct) [PMID 19536198].